GO term: prostate gland growth
Species: Sus scrofa
Database: Gene Ontology annotations
Description: The increase in size or mass of the prostate gland where the increase in size or mass has the specific outcome of the progression of the gland, from its formation to its mature state.
Identifier: GO:0060736
Parent terms: is a developmental process involved in reproduction; is a organ growth; part of prostate gland development
Child terms with annotated genes: prostate gland morphogenetic growth (1)
Aspect: biological process
Evidence codes: IBA biological aspect of ancestor; IEA electronic annotation

Genes annotated directly (2):
- PSAP (prosaposin): involved in, IBA
- PSAPL1 (prosaposin like 1): involved in, IEA

Further genes annotated to more specific terms (1):
SOX9
